microRNA set: chr19 6264643 6264932
Species: Mus musculus
Database: miEAA, miRBase Cluster precursor

microRNAs (2):
mmu-mir-194-2, mmu-mir-192
